dipeptide transmembrane transporter activity
Sus scrofa, Gene Ontology annotations

Enables the transfer of a dipeptide from one side of a membrane to the other. A dipeptide is a combination of two amino acids linked together by a peptide (-CO-NH-) bond.

Identifier: GO:0071916
Parent terms: is a oligopeptide transmembrane transporter activity
Child terms with annotated genes: dipeptide uniporter activity (1)
Aspect: molecular function
Evidence codes: IBA biological aspect of ancestor; IEA electronic annotation

Genes annotated directly (3):
- SLC15A2 (solute carrier family 15 member 2): enables, IBA; IEA
- SLC15A4 (solute carrier family 15 member 4): enables, IBA; IEA
- SLC15A3 (solute carrier family 15 member 3): enables, IBA; IEA

Further genes annotated to more specific terms (1):
- MFSD1 (major facilitator superfamily domain containing 1)
